Organism: Rattus norvegicus
Source: Gene Ontology annotations
Aspect: biological process
Evidence codes: ISO sequence orthology

Genes annotated directly (1):
- Apoe (apolipoprotein E): involved in, ISO

GO term: negative regulation of phospholipid efflux
Any process that stops, prevents or reduces the frequency, rate or extent of phospholipid efflux.
Identifier: GO:1902999
Synonyms: down regulation of phospholipid efflux; down regulation of phospholipid export; down-regulation of phospholipid efflux; down-regulation of phospholipid export; downregulation of phospholipid efflux; downregulation of phospholipid export
Parent terms: is a regulation of phospholipid efflux; is a negative regulation of phospholipid transport
Regulates: negatively regulates phospholipid efflux
